nucleic acid binding (GO:0003676)
Mus musculus, miEAA, GO Annotations indirect mature

microRNAs (102):
- mmu-miR-3064-5p
- mmu-miR-152-3p
- mmu-miR-1a-3p
- mmu-miR-124-3p
- mmu-miR-216a-5p
- mmu-miR-466f-3p
- mmu-miR-30b-5p
- mmu-miR-675-3p
- mmu-miR-3473a
- mmu-miR-216b-5p
- mmu-miR-297b-5p
- mmu-miR-703
- mmu-miR-148a-3p
- mmu-miR-465b-5p
- mmu-miR-129-5p
- mmu-let-7a-5p
- mmu-miR-882
- mmu-miR-33-5p
- mmu-miR-26b-5p
- mmu-miR-290a-5p
- mmu-miR-297a-5p
- mmu-miR-30e-5p
- mmu-miR-125b-1-3p
- mmu-miR-196a-5p
- mmu-miR-1943-5p
- mmu-miR-27b-3p
- mmu-miR-1187
- mmu-miR-1264-3p
- mmu-miR-181c-3p
- mmu-miR-24-3p
- mmu-miR-802-5p
- mmu-miR-30c-5p
- mmu-miR-142a-3p
- mmu-miR-511-3p
- mmu-miR-222-3p
- mmu-miR-466k
- mmu-miR-7b-5p
- mmu-miR-344d-3p
- mmu-miR-449a-5p
- mmu-miR-297c-5p
- mmu-miR-223-3p
- mmu-miR-203-5p
- mmu-miR-212-3p
- mmu-miR-1198-5p
- mmu-miR-30a-5p
- mmu-miR-340-5p
- mmu-miR-384-5p
- mmu-miR-466e-5p
- mmu-miR-465c-5p
- mmu-miR-466i-5p
- mmu-miR-486a-5p
- mmu-miR-466a-5p
- mmu-miR-3470b
- mmu-miR-34b-5p
- mmu-miR-434-3p
- mmu-miR-17-5p
- mmu-miR-410-3p
- mmu-miR-465a-5p
- mmu-miR-680
- mmu-miR-694
- mmu-miR-136-5p
- mmu-miR-1896
- mmu-miR-132-3p
- mmu-miR-26a-5p
- mmu-miR-27a-5p
- mmu-miR-344f-5p
- mmu-miR-210-3p
- mmu-miR-466d-5p
- mmu-miR-139-5p
- mmu-miR-22-3p
- mmu-miR-155-5p
- mmu-miR-466p-5p
- mmu-miR-377-3p
- mmu-miR-342-3p
- mmu-miR-3087-3p
- mmu-miR-541-5p
- mmu-miR-200a-3p
- mmu-miR-181a-5p
- mmu-miR-362-5p
- mmu-miR-148b-3p
- mmu-miR-329-3p
- mmu-miR-362-3p
- mmu-miR-30d-5p
- mmu-miR-1960
- mmu-miR-3085-3p
- mmu-miR-149-5p
- mmu-miR-292a-5p
- mmu-miR-669f-3p
- mmu-miR-15a-5p
- mmu-miR-146a-5p
- mmu-miR-690
- mmu-miR-466i-3p
- mmu-miR-466l-5p
- mmu-miR-9-5p
- mmu-miR-298-5p
- mmu-miR-185-5p
- mmu-miR-145a-5p
- mmu-miR-335-5p
- mmu-miR-344e-3p
- mmu-miR-27a-3p
- mmu-miR-324-3p
- mmu-miR-326-3p
